ZNF208 (zinc finger protein 208)
Homo sapiens, ChEA3 tissue library, urinary

Content: genes co-expressed with the factor in samples of this tissue

Co-expressed genes (300):
DPY19L1P2 ARHGAP10 CTD-2336O2.2 PGM5 FAM114A2 CEP70 FGGY HIPK3 RP11-408E5.6 KCNN2 CCDC60 CCDC126 UBFD1P1 FAM13B LPAR3 ANKS1B NFYAP1 OR4K6P FAM185BP RAB23 RP5-901A4.5 SLAMF7 YY1AP1 ADGRB3 SFMBT2
AL591704.9 OR4K4P TPST1 FBXW7 OR4X1 SLC25A1P2 MROH4P BSNDP4 USP17L15 HAUS4P1 ARHGAP12 OMA1 H2BC4 CTD-2547E10.3 TBX20 ESYT2 UIMC1 CHMP1B2P H4C5 SWT1 AC004076.9 H2AC6 MTND6P10 UBXN7 CCDC7
H1-2 ZNF609 RP11-21I4.2 HMGN1P34 RHBDD1 METTL25 H4C3 APLF CTB-159G17.4 SCLT1 SCMH1 ACVR2A OR10J9P CDYL EEF1AKMT1 ELF2 ANKAR OR4A15 RP11-12D5.4 OR10G6 TDRD3 CCND3P2 KLHDC1 EXOSC1 FCHO2
CARF DYNC1I1 MINDY3 XXBAC-B33L19.10 KRT17P2 CFD RCC2P5 CCDC91 KRTAP12-4 EXOC6B ITGA7 SAPCD2P2 H2AC20 RAB37 FBXW4 AP000457.2 STK39 METTL24 TMCC1 RELL1 JPH2 TTLL5 AC104057.1 RP5-1004I9.2 PRELID2
IGLVIV-64 RP4-668E10.2 DUX4L33 ABCD1P2 TBC1D21 DYM LLPHP1 OR1A1 AC005086.3 RARRES2P7 RP11-98J23.2 DUSP2 ZFPM2 TBCEL PSD RP11-485B17.12 GAD2 FANCL SPATA31E3P RP11-313P13.4 NMS CYP4F44P REXO1L3P RP1-118J21.24 DNAI4
RP11-578F21.4 BNC2 RP11-498M14.2 PPP1R1AP2 RP11-206L10.8 NDRG3 OR10U1P KRTAP4-16 PLA2G10 RP11-1415C14.3 RP11-667F9.1 APOOP3 AKR1E2 CCZ1B SVIL H4C4 ZNF527 AL356053.1 EFCAB13 EFCAB12 RESP18 PLEKHM3 SPATA6 HS3ST2 RP11-160H12.3
RP11-1081L13.5 RP13-52K8.1 RP1-274L7.3 LYPLA2P3 NXPE1 ADAMTS17 OR11H5P PRMT7 RP11-583F24.4 ZNF236 FAM166AP6 OR5BL1P RP1-140K8.3 OR4K1 PPEF2 OR8I1P IGHV3-30-2 SPATA31A5 DACT3 P2RX1 PHF7 NOX5 MAS1LP1 NRSN1 MARK2P14
H2AC21 DNM1P47 MOB1AP2 OR7E97P H4C11 DUX4L19 PLIN4 OR5L2 CCER1 PHKB PRAMEF35P CD6 NXPE2P1 FBXO9 OR6N1 SPIDR OR5M10 MARK4 RIMS1 LRRC74A AARD RP11-64D22.1 PTPN22 INMT CTD-2369P2.10
UBQLN1P1 MAS1LP2 FTLP19 ZNF500 OR4N5 AC003958.6 KCNK16 FAM185A CNN1 PMS2P3 GALK2 ATP5PD PLCD4 KLHL8 TASP1 AP3B2 BBS9 APOBEC3AP1 RARRES2P10 OR1P1 CT476828.20 AF254982.2 ZSWIM1 DUX4L18 TPTE2P5
SPATA31D4 ABHD17AP8 DUX4L26 SNX29P1 RCC2P3 KANK2 AP000435.3 IGLVI-63 IGHJ1P ICA1L RP11-497H16.7 FAM120B EML2 PRR23B AMY2B SAMD13 SLC29A4P2 RP11-707O23.5 UAP1L1 RP11-1021N1.1 PI16 ZFHX3 CIMIP4 ZCCHC7 DUX4L16
OR5M2P QRICH1 KDM4C NOBOX CSTPP1 RP11-460E7.8 GPR137C NMNAT1 SMARCE1P7 ASAH2B ATP7B OR4M1 RP11-492O8.1 RP11-583F24.3 ARGFXP1 FECHP1 H4C8 TMTC2 DUX4L45 MARK2P13 E2F3P2 RP11-506B6.5 CT476828.21 CT476828.5 SLC25A1P4
OR5AP2 IGHVII-49-1 AC007064.29 C16orf54 PDLIM1P3 H4C16 SPATA22 C2orf42 OSBPL10 NUGGC TBC1D3P6 ZCCHC4 GSN OR5B15P EIF1AD ODAD1 KIAA0586 TSNARE1 HPSE2 OR4N2 H4C2 DNAAF11P1 RYR3 UBAP2 SLC38A9
